Organic acidemia
Homo sapiens, Enrichr library Rare Diseases AutoRIF Gene Lists

Set type: genes associated with a disease
Resource: https://amp.pharm.mssm.edu/geneshot/

Genes (155):
ABCC2, ABCC8, ABCD4, ACAD8, ACADM, ACADS, ACADVL, ACAT1, AFP, AGA, AIDA, ALB, ALK, APCS, ASL, ATR, BAD, BCKDHA, BCKDHB, C2, C3, C5, C6, CA2, CASP3,
CBL, CBLB, CBLC, CBLIF, CCL2, CD46, CDKL5, CIC, CLC, CMBL, CPD, CPS1, CPT2, CTNS, DHTKD1, DLD, ECHS1, ENDOU, ETFA, ETFB, ETFDH, FAS, FBP1, FGF21, FUBP1,
G6PD, GCDH, GK, GLDC, GPR65, GPX1, GRP, GSTZ1, HBA1, HCFC1, HIRA, HLCS, HMGCL, HMGCS2, HP, HPD, HPRT1, HPX, HSD17B10, IDE, IDS, IGF1, INA, INS, IRS1,
IVD, KIT, KY, L2HGDH, LAT, MADD, MAK, MCC, MCEE, MGA, MLYCD, MMAA, MMAB, MMACHC, MMADHC, MMUT, MSC, MTOR, MTR, MTRR, NAGS, NHERF2, NOTO, NQO1, NRK,
OAT, OPA3, OTC, OXCT1, P2RY2, PAH, PCCA, PCCB, PCK1, PDC, PGC, PIGA, PIP, PKD2, PLK3, POU2F1, PRKN, PTGS2, PTH, PTS, RELA, RHO, S100B, SAG, SCO2,
SGK1, SGK2, SGK3, SIRT1, SLC13A2, SLC22A1, SLC22A12, SLC22A13, SLC22A2, SLC22A6, SLC25A1, SLC25A13, SLC25A4, SLC4A4, SLC7A7, SRC, SUCLA2, SUCLG1, TAFAZZIN, TANK, TAT, TERT, TG, TLE5, TNF,
TRH, TRPA1, UBC, VIP, VIT
